microRNA set: GO0048639 positive regulation of developmental growth
Species: Mus musculus
Database: miEAA, miRWalk GO mature

microRNAs (2):
mmu-miR-297a-5p, mmu-miR-34b-5p
